Gene set: Combined oxidative phosphorylation defect type 17 ORPHA:369913
Species: Homo sapiens
Database: Enrichr library Orphanet Augmented 2021
Set type: genes associated with a disease
Resource: http://www.orphadata.org/

Genes (101):
AARS2, ABCF2, AHCY, ARMC6, ATAD3A, BOP1, BYSL, C1QBP, CAD, CCDC86, CCT3, CCT7, CLUH, DDB1, DDX23, DDX54, DDX56, DHX30, DHX37, DNAAF5, DNAJC11, DPH2, EFTUD2, EIF3B, EIF3C,
EIF4G1, EIF5A, ELAC2, FARSA, FASTKD4, FTSJ3, GART, GCN1, GEMIN4, GRWD1, GTF3C5, HGH1, IFRD2, ILF3, IMMT, IMPDH2, IPO4, LAS1L, LMNB2, LONP1, MRPS2, MYBBP1A, NAT10, NCAPD2, NOC2L,
NOL6, NOP14, NOP2, NSUN2, NUP188, PA2G4, PDCD11, PES1, PFAS, PMPCA, POLDIP2, POLRMT, PPM1G, PPP5C, PRMT5, PRPF31, PRPF8, PSMD3, PTBP1, RANBP1, RANGAP1, RCC1L, RECQL4, RRP1B, RRP9,
RUVBL2, SARS2, SF3B3, SMPD4, SND1, SNRPA, SRRT, SSRP1, STIP1, TBL3, THOP1, TIMM44, TOMM40, TRAP1, TSR1, TTLL12, TUBG1, TUFM, TWNK, USP5, VARS1, VCP, WDR46, WDR5, XPO5,
XRCC6
